GO term: regulation of cellular defense response
Species: Xenopus tropicalis
Database: Gene Ontology annotations
Description: Any process that modulates the frequency, rate or extent of cellular defense response.
Identifier: GO:0010185
Synonyms: regulation of cellular defence response
Parent terms: is a regulation of defense response
Regulates: regulates cellular defense response
Aspect: biological process
Evidence codes: IEA electronic annotation

Genes annotated directly: acts upstream of or within, IEA (22):
fucol-e.2, fucolectin-e, LOC100490049, LOC100493719, LOC100493885, LOC100498436, LOC101733552, LOC105947605, LOC116410804, LOC116411481, LOC116411514, LOC116411568, LOC733482, LOC733712, ptx, XB5767169, XB5774338, XB5842389, XB5892895, XB5899551, XB5899797, XB5953580
